Organism: Caenorhabditis elegans
Source: WormEnrichr library RNAi Phenotypes WormBase 2018
Set type: genes associated with a phenotype

Genes (32):
- crt-1 (Calreticulin)
- his-56 (Histone H4)
- nfyc-1 (Nuclear transcription factor Y subunit nfyc-1)
- exos-3 (Exosome complex component RRP40)
- his-10 (Histone H4)
- vps-37 (VPS37 C-terminal domain-containing protein)
- his-60 (Histone H4)
- hsp-3 (Heat shock 70 kDa protein C)
- his-31 (Histone H4)
- cap-2 (F-actin-capping protein subunit beta)
- wwp-1 (E3 ubiquitin-protein ligase wwp-1)
- elo-3 (Putative fatty acid elongase 3)
- disl-2 (DIS3-like exonuclease 2)
- nmtn-1 (CTLH domain-containing protein;WD_REPEATS_REGION domain-containing protein)
- Y71F9AL.12 (DUF3306 domain-containing protein;Increased recombination centers protein 6;Pre-rRNA-processing protein TSR2 homolog;UAE_UbL domain-containing protein)
- rbm-28 (RRM domain-containing protein)
- his-62 (putative histone H2B 4)
- rabr-2 (Ras-related protein Rab-44)
- his-46 (Histone H4)
- his-18 (Histone H4)
- hsp-4 (Endoplasmic reticulum chaperone BiP homolog;Heat shock 70 kDa protein D)
- rpoa-49 (RNA polymerase I associated factor, A49-like protein)
- his-50 (Histone H4)
- eif-2gamma (protein-synthesizing GTPase)
- his-64 (Histone H4)
- cpl-1 (Cathepsin L-like)
- Y82E9BR.2 (pseudo)
- arf-6 (ADP-ribosylation factor 6)
- eif-2Balpha (Translation initiation factor eIF2B subunit alpha)
- srpa-72 (Signal recognition particle subunit SRP72)
- his-28 (Histone H4)
- rpl-10a (Large ribosomal subunit protein uL1)

Gene list: intestinal degeneration WBPhenotype:0002428
